Organism: Homo sapiens
Source: ChEA3 tissue library, ovary
Content: genes co-expressed with the factor in samples of this tissue

Co-expressed genes (300):
AP000769.1, NFIA, PLXDC2, KMT2C, ZBED6, MACF1, LPP, ZKSCAN1, INO80D, ATF7IP, TCF4, RP11-311B14.1, VPS13D, PHC3, VPS13C, AC104058.1, SYNE2, TNRC6B, RP11-379F4.1, CREBRF, AKAP9, LSM1P1, ASH1L, ZBTB37, CYBB,
ESR1, FRMD4B, IL16, CDH11, RPL7L1P2, PATJ, SFT2D2, SULF1, PDGFRA, PPM1K, RC3H1, TRIM38, MAST4, TULP4, TXNIP, PPP1R9A, H6PD, BIRC6, C7, NKTR, ATM, USP34, KDM7A, UTRN, RP11-301M17.2,
C1RL, CTTNBP2, SESN3, UBN2, MDM4, RP11-129G17.2, BLTP1, EPCIP, AGO3, C4A, REV3L, PLA2R1, SPG11, KATNBL1P5, BTN3A1, STAT2, ALDH1A2, LRP1, DCN, ADAD1P2, AFF1, SMAD2, PIAS2, GAS7, ZNF532,
TNXB, GSAP, ZC3H6, COL1A2, TMT1A, PNRC1, CFI, ZNF91, ELK4, MTRNR2L4, BAZ2B, PEAK1, ZNF737, PLEKHA3, BICRAL, ZNF264, HERC1, ZNF354B, AR, AHNAK, BLTP3A, KIDINS220, LONP2, AXIN2, SEMA5A,
AKIRIN1P1, N4BP2L2, RP11-277I20.2, SPRR2F, KCTD12, MAP3K1, FRK, IRF2BP2, EIF4A2, MYO5B, FOXO3, KDR, HSPE1P13, ITLN2, OR52H2P, KIAA1217, SLC30A4, C1R, ZNF33A, HIPK3, PGPEP1, RNF152, MARCHF1, ZNF37BP, KANSL1L,
GXYLT2, TBC1D2B, ECM2, LAMA4, MYO9A, AC003989.3, HTRA1, C2, BRWD1, AFDN, STAT3, AC013286.1, CEP68, ZNF736, CYBRD1, NDUFB4P6, MARF1, AAK1, GSN, IRGQ, SCAF11, NFIB, WDFY3, ABCA1, MGP,
FGD4, LIFR, DMXL1, SERPING1, PCNX2, ZFYVE26, SMARCA2, MTND3P6, MBNL3, CUX1, NOTCH2, NSD1, RAPGEF5, AC002429.4, TRANK1, ZNF254, ITLN1, COL6A3, GOLGB1, OGN, RNPC3, UPK3B, EPC1, ZNF460, PCMTD1,
SLC40A1, AP000857.2, PTPRQ, CNTN1, WDPCP, UBR2, RALGAPA1, STEAP2, ARID4B, ZNF407, RP11-629O1.3, SLCO2B1, ERAP1, RPS27P16, AC024067.1, DENND4C, BTN3A2, YPEL2, SLFN5, C4B, UBXN10, N4BP2L1, RP11-420A21.1, MTRNR2L8, PRR14L,
MTND2P14, DDI1, LHX9, MIOXP1, MTND2P2, RNF213, DOP1A, RORA, CALCOCO1, RP11-330C7.3, BMPR2, TOR1AIP2, PARD3B, SBSPON, C1S, PTPN14, ZNF117, BTN3A3, SCTR, RICTOR, ARFGEF3, TMEM26, POU2F1, ZDHHC21, ZNF493,
KCND2, GOLGA3, SLC20A1P2, CPE, PIK3R1, SHPRH, ZNF518A, ZNF471, RP11-124L9.2, FAM228B, PIGFP2, LNPEP, INMT, SPTAN1, CHD9, RP3-425C14.7, PLEKHG1, BNIP3P40, RP11-629O1.4, PLCG2, ALMS1, PHIP, MTATP6P22, HSPE1P11, KMT2A,
PLSCR4, MSR1, VSTM4, ZNF808, ZNF704, MSLN, OR13C1P, NR2C2, ZFX, RP11-287J9.1, RP11-1060J15.3, PRRX1, ITPR2, PCARE, TP53INP1, MTND5P26, MTRNR2L6, PAIP2B, HLA-DQA1, FAM20A, RO60, RP1-102G20.4, SPATA13, KLHL24, DDX17,
RASEF, POU5F2, A2M, AC104651.3, MGA, RP11-317F20.2, TENM4, SSBP2, HINT1P2, SELENOP, OR52T1P, TRIP11, HIVEP1, LCOR, CLN5, RP11-211A18.1, WBP1L, TAOK1, ZNF280D, ZNF844, MKLN1, RP11-655M14.14, PDGFD, RIF1, AC069063.1

Transcription factor: ZBTB20 (zinc finger and BTB domain containing 20)
